# Vasospasm, Intracranial

Organism: Homo sapiens
Source: Comparative Toxicogenomics Database

Therapeutic target genes (1):
- PLAT (plasminogen activator, tissue type): PMID 19057314, 29651748

Marker or mechanism genes (4):
- S100B (S100 calcium binding protein B): PMID 12186470
- S100A6 (S100 calcium binding protein A6): PMID 12186470
- S100A4 (S100 calcium binding protein A4): PMID 12186470
- S100A1 (S100 calcium binding protein A1): PMID 12186470

Identifier: MESH:D020301
